Organism: Mus musculus
Source: TFLink, small- and large-scale evidence

Targets (466):
2010109A12Rik, 4930519P11Rik, A930002H24Rik, Acadl, Acap2, Ackr4, Actb, Actr10, Adipor1, Adss2, Agpat2, Aimp1, Aip, Ak6, Akap11, Akap9, Alas1, Alb, Alcam, Aldh16a1, Aldh2, Aldh7a1, Aldob, Alg10, Alg12,
Alg8, Amd1, Angptl4, Ankle2, Aph1c, Arf3, Arhgef1, Arid1a, Arl10, Asap1, Ash2l, Atl2, Atosa, Atp5f1b, Atp5f1e, Atp5mj, Atp6v0a1, Atrnl1, Bag6, Baiap2l1, Bap1, Bbs5, Bcl2, Bcl2l2, Bcl9,
Bglap, Bhmt, Bltp1, Braf, Brat1, Brwd1, Bud31, C3, Ca3, Cactin, Cadm4, Camkmt, Capn2, Capns1, Card10, Cars1, Ccdc124, Ccdc157, Ccdc30, Ccdc86, Ccnf, Ccnyl1, Ccsap, Cdc42bpg, Cdc50a,
Cdh2, Cdk12, Cdk5rap2, Cdkn1a, Cecr2, Cep55, Cep76, Cfap251, Chchd7, Cib1, Clk2, Clybl, Cnot4, Cnpy3, Col23a1, Comt, Coq8b, Coxfa4, Creld2, Cript, Csnk1a1, Ctnna3, Cyp7a1, Cyp8b1, Cyren,
D5Ertd579e, Dapk3, Dcph1, Dctn1, Ddit4, Ddx39b, Deaf1, Dennd4a, Dennd6a, Denr, Dgcr8, Dlg5, Dmwd, Dnaaf19, Dnaaf5, Dnajb4, Dnase1l1, Dnttip2, Dop1a, Dpcd, Dpy19l4, Dut, Dynll1, Dyrk1a, Dzank1,
Eci2, Efcab14, Eftud2, Ehd1, Eif2ak2, Eif4a3, Eif5a2, Elf2, Elovl2, Endod1, Ergic1, Erp44, Etf1, Exoc2, Exoc7, Faap20, Fah, Fam168b, Fam76a, Fam8a1, Farsb, Fbxl14, Fbxo38, Fbxo7, Fdx1,
Fstl3, Fubp1, G2e3, Gabbr1, Galnt10, Gc, Gdpgp1, Gm20521, Gm21992, Gm29427, Gm42878, Gm5447, Gnl1, Golga5, Gorab, Gorasp1, Grpel2, Gtf2i, Gtf3c6, Hdac1, Heatr5a, Hey2, Hira, Hoxa4, Hpd,
Hsp90aa1, Hspa4l, Hspa8, Ibtk, Ifngr2, Igfbp4, Ilf2, Ilrun, Impdh1, Ing1, Invs, Isy1, Itpa, Jun, Kcnk5, Kifc5b, Kiss1r, Klf13, Klhl28, Kmt5b, Lemd2, Lrba, Lrr1, Lrrc41, Lss,
Luzp1, Lztfl1, Magi3, Map1lc3b, Mapk14, Mapk6, Mapk8, Mapkapk5, Mcfd2, Med13l, Med4, Micos10, Mims1, Mis18a, Mkks, Mkrn1, Mmadhc, Mrpl11, Mrpl51, Mrps33, Mrps5, Msantd2, Msh3, Msmo1, Mtf1,
Mttp, Mup3, Mxd3, Mycbp, Mylip, Napepld, Nat9, Ncapd2, Ncln, Ncoa1, Nedd4, Neurod1, Nfatc3, Nfe2l2, Nfib, Nfxl1, Nhlrc3, Nipbl, Nktr, Noa1, Nop56, Npas2, Nploc4, Nr2f6, Nr5a2,
Nsun2, Odad3, Odc1, Oma1, Orai3, Otud4, Oxr1, Pacrg, Papola, Parp6, Patz1, Pbx2, Pcyt1a, Pdap1, Pfkfb2, Pgm2l1, Pgrmc1, Pgrmc2, Phax, Phc2, Phf14, Phf3, Phf7, Pi4kb, Pigf,
Pign, Pih1d1, Pin4, Pip4k2b, Pithd1, Pkd1, Pkd2, Plag1, Plbd2, Plpp5, Pold3, Poll, Polr2b, Polr2e, Polr3f, Ppa2, Ppara, Pparg, Ppargc1a, Ppfibp2, Ppp2cb, Ppp2r1b, Ppp3cb, Ppp4r4, Pptc7,
Prdx1, Prepl, Prkar1b, Prkcsh, Prkcz, Prkn, Prmt7, Proser1, Prpf39, Prr3, Psmd12, Psmg2, Pyroxd2, Qrich1, R3hdm4, Rab28, Rab4b, Rab7, Rabggtb, Rabl2, Rad17, Rap1b, Rb1, Rbis, Rbm14,
Rbm26, Rcc1l, Relch, Rfx2, Rgl2, Rhebl1, Rhobtb3, Rhou, Rictor, Ring1, Ripk2, Rmnd1, Rnd2, Rnf139, Rnf44, Rnmt, Rpl21, Rpl36, Rps12, Rragc, Saa4, Scamp5, Scp2, Senp2, Serf2,
Sergef, Serpinc1, Serpine1, Setd1b, Sf3a1, Sgpl1, Sh3bgrl3, Sh3bp5l, Sh3rf1, Shf, Shld2, Sik1, Sik3, Slc22a15, Slc25a39, Slc27a2, Slc38a12, Slc40a1, Slc41a3, Slc48a1, Slc51b, Slc72a1, Slc7a6os, Slmap, Slx4ip,
Smad3, Smad7, Smap1, Smc2, Smc5, Smg9, Smndc1, Snx18, Snx25, Socs6, Sp3, Spcs3, Spink10, Spryd7, Sptssb, Srd5a1, Sri, Srxn1, Ssbp2, Ssbp3, Ssh1, Stag1, Stam2, Stard10, Suds3,
Supt5, Taf5l, Taf9, Taz, Tbck, Tcp11l1, Tent4a, Tex2, Tfg, Them4, Tle3, Tm7sf3, Tmem107, Tmem150a, Tmem80, Tnfaip8, Tnfrsf11a, Togaram1, Tomm40l, Tor1a, Tpgs1, Trf, Trp53bp1, Trps1, Tsga10,
Tspan2, Ttc21a, Txndc15, Txnrd2, Ube2j2, Ube2o, Ube2r2, Ubxn6, Ufm1, Ugp2, Ugt2b36, Uqcrh, Urb2, Usf2, Usp22, Usp31, Usp32, Usp33, Usp6nl, Vamp4, Vamp8, Vars1, Vdac2, Vtn, Wac,
Wdfy3, Wdr5, Wdr90, Wwc1, Yju2, Zbtb7c, Zc3h4, Zcchc8, Zfand5, Zfp282, Zfp346, Zfp523, Zfp661, Zfp672, Zfp687, Zfp846

Transcription factor: Nr0b2 (nuclear receptor subfamily 0, group B, member 2)
